Disease: ocular hypertension
Species: Xenopus tropicalis
Database: Alliance of Genome Resources disease annotations
Description: An eye disease that is characterized by elevated intraocular pressure in the absence of optic nerve damage or visual field loss.
Identifier: DOID:9282
Synonyms: ocular hypertensions; Suspect Glaucoma; suspect glaucomas
Parent terms: is a eye disease
Child terms with annotated genes: glaucoma (129)
Evidence codes: IEA electronic annotation

Associated genes (26):
- mmp1 (matrix metallopeptidase 1): implicated via orthology, IEA based on MMP1 (Hsa)
- LOC100497914 (complement C3): marker via orthology, IEA based on C3 (Hsa), C3 (Rno)
- smo (smoothened, frizzled class receptor): marker via orthology, IEA based on Smo (Rno)
- apoa1 (apolipoprotein A-I): marker via orthology, IEA based on Apoa1 (Rno)
- LOC100492966 (A.superbus venom factor 1): marker via orthology, IEA based on C3 (Hsa), C3 (Rno)
- acsm3 (acyl-CoA synthetase medium chain family member 3): marker via orthology, IEA based on Acsm3 (Rno)
- LOC100497762 (complement C3): marker via orthology, IEA based on C3 (Hsa), C3 (Rno)
- LOC100491968 (complement C3): marker via orthology, IEA based on C3 (Hsa), C3 (Rno)
- gli1 (GLI family zinc finger 1): marker via orthology, IEA based on Gli1 (Rno)
- LOC108646250 (complement C3): marker via orthology, IEA based on C3 (Hsa), C3 (Rno)
- c3 (complement C3): marker via orthology, IEA based on C3 (Hsa), C3 (Rno)
- tpi1 (triosephosphate isomerase 1): marker via orthology, IEA based on Tpi1 (Rno)
- XB5857568 (provisional ortholog of apolipoprotein A1): marker via orthology, IEA based on Apoa1 (Rno)
- cryba1 (crystallin beta A1): marker via orthology, IEA based on Cryba1 (Rno)
- opa1 (optic atrophy 1 (autosomal dominant)): marker via orthology, IEA based on Opa1 (Rno)
- bcl2l1 (BCL2 like 1): marker via orthology, IEA based on Bcl2l1 (Rno)
- fas (Fas cell surface death receptor): marker via orthology, IEA based on Fas (Rno)
- sod1 (superoxide dismutase 1): marker via orthology, IEA based on Sod1 (Rno)
- LOC100492134 (complement C3): marker via orthology, IEA based on C3 (Hsa), C3 (Rno)
- mmp2 (matrix metallopeptidase 2): marker via orthology, IEA based on Mmp2 (Rno)
- myoc (myocilin, trabecular meshwork inducible glucocorticoid response): implicated via orthology, IEA based on MYOC (Hsa) | marker via orthology, IEA based on Myoc (Rno)
- LOC101734099 (complement C3): marker via orthology, IEA based on C3 (Hsa), C3 (Rno)
- mmp9.2 (matrix metallopeptidase 9 gene 2): marker via orthology, IEA based on Mmp9 (Rno)
- cryaa (crystallin alpha A): marker via orthology, IEA based on Cryaa (Rno)
- cdkn1a (cyclin-dependent kinase inhibitor 1A): implicated via orthology, IEA based on CDKN1A (Hsa)
- shh (sonic hedgehog): marker via orthology, IEA based on Shh (Rno)

Further genes annotated to more specific terms (122):
crp.1 ptgs1 thbs1 eef2.2 acvr1 LOC108647333 XB5909790 gpnmb ntf4 mthfr hnf4a myrf slc1a1 epor efemp1 cdkn1b lrp2 txnip adipoq bax sbf2 tek tp53 lyst afap1
cat cntf jun mas1l gmds lingo1 nefh cat.2 gstt1 cav2 rftn1 fbn1 hspd1 meis2 il6 sod2 cav1 foxd3 epo slc4a4 ace2 ntrk2 LOC100497496 edn1 becn1
map1lc3a pon2 pax6 adrb1 sh3pxd2b stra6 bad apcs.2 pbx1 ntm hdac1 bcl2 tyr mhc2-dab apoe il10 ccr2 clu atf2 cat.3 sncg crp.2 pitx2 apoa4 slc1a3
wdr36 cdk7 sqstm1 eef2 svep1l cyp1b1 muc5ac bdnf gem lgr4 ptpn11 anxa3 ngf foxc1 hgf ngfr vegfa gstm1 tap1 tbk1 nos3 mbl2 tfap2b serpine1 ogg1
gucy1a1 loxl1 cdkn2b selenbp1 tnf apcs.3 prss56 ccnd2 mas1 cfh adrb2 esr2 eln1 ago2 anapc2 col6a3 asb10 ntrk1 col18a1 mettl23 optn vegfb
